Organism: Homo sapiens
Source: Gene Ontology annotations
Aspect: biological process
Evidence codes: IDA direct assay

Genes annotated directly (2):
- USP15 (ubiquitin specific peptidase 15): involved in, IDA PMID:33093067
- FAM3A (FAM3 metabolism regulating signaling molecule A): involved in, IDA PMID:18212107

GO term: negative regulation of antifungal innate immune response
Any process that stops, prevents or reduces the frequency, rate or extent of an antifungal innate immune response.
Identifier: GO:1905035
Synonyms: down regulation of antifungal innate immune response; down-regulation of antifungal innate immune response; downregulation of antifungal innate immune response
Parent terms: is a negative regulation of innate immune response; is a regulation of antifungal innate immune response
Regulates: negatively regulates antifungal innate immune response
